Disease: Colobomatous microphthalmia-rhizomelic dysplasia syndrome
Species: Homo sapiens
Database: Orphanet rare diseases and associated genes
Description: Colobomatous microphthalmia-rhizomelic dysplasia syndrome is a rare, genetic developmental defect during embryogenesis characterized by a range of developmental eye anomalies (including anophthalmia, microphthalmia, colobomas, microcornea, corectopia, cataract) and symmetric limb rhizomelia with short stature and contractures of large joints. Intellectual disability with autistic features, macrocephaly, dysmorphic features, urogenital anomalies (hypospadia, cryptorchidism), cutaneous syndactyly and precocious puberty may also be present.
Identifier: ORPHA:424099
Parent terms: is a Syndromic microphthalmia-anophthalmia-coloboma; is a Mesomelic and rhizo-mesomelic dysplasia; is a Malformation syndrome with short stature; is a Genetic malformation syndrome with short stature

Associated genes (1):
- MAB21L2 (mab-21 like 2): disease-causing germline mutation(s), PMID:24906020
